Organism: Dictyostelium discoideum
Source: Gene Ontology annotations
Aspect: molecular function
Evidence codes: IBA biological aspect of ancestor; IDA direct assay; IEA electronic annotation; ISS sequence or structural similarity

Genes annotated directly (9):
- xpot (armadillo-like helical domain-containing protein): enables, IEA; ISS; IBA
- cysS (cysteine-tRNA ligase): enables, ISS
- drpp30 (RNase MRP protein subunit): enables, IDA PMID:17207566
- xpo5 (armadillo-like helical domain-containing protein): enables, ISS
- DDB_G0276569 (hypothetical protein): contributes to, IBA
- eif2G (translation initiation factor 2 gamma): contributes to, IBA | enables, IEA
- mpheS (phenylalanine-tRNA ligase): enables, IEA; ISS
- elp1 (IKI3 domain-containing protein): enables, ISS; IBA
- ctu1 (ATP-binding domain-containing protein 3): enables, IEA; IBA

Genes annotated directly: enables, IBA (11):
- DDB_G0286469 (hypothetical protein)
- lysS (lysine-tRNA ligase)
- DDB_G0292448 (hypothetical protein)
- DDB_G0274073 (hypothetical protein)
- serS (serine-tRNA ligase)
- DDB_G0278955 (hypothetical protein)
- DDB_G0273027 (hypothetical protein)
- mserS (serine-tRNA ligase)
- DDB_G0289583 (DUF814 family protein)
- mlysS (leucyl-tRNA synthetase)
- sepsecs (O-phosphoseryl-tRNA selenium transferase)

Genes annotated directly: enables, IEA (12):
- ctu2 (cytosolic thiouridylase subunit 2)
- DDB_G0268718 (hypothetical protein)
- DDB_G0275611 (hypothetical protein)
- DDB_G0284575 (hypothetical protein)
- DDB_G0291926 (endothelial monocyte-activating polypeptide II precursor pro-EMAP II family protein)
- DDB_G0293956 (hypothetical protein)
- ileS (isoleucine-tRNA ligase)
- metS (methionine-tRNA ligase)
- mettl1
- mgluS (glutamate-tRNA ligase)
- mileS (isoleucine-tRNA ligase)
- pheSA (phenylalanine-tRNA ligase, alpha subunit)

GO term: tRNA binding
Binding to a transfer RNA.
Identifier: GO:0000049
Parent terms: is a RNA binding
Child terms with annotated genes: methionyl-initiator methionine tRNA binding (1)
